Organism: Homo sapiens
Source: MSigDB 2026.2.Hs, GO biological process

Members (6):
ADCYAP1 DDX3X DEFB124 MAVS TICAM2 TRPV4

Set: GOBP_POSITIVE_REGULATION_OF_CHEMOKINE_C_C_MOTIF_LIGAND_5_PRODUCTION
positive regulation of chemokine (C-C motif) ligand 5 production
Exact source: GO:0071651
